# SPOTS complex (GO:0035339)

Organism: Homo sapiens
Source: miEAA, GO Annotations indirect mature

microRNAs (98):
hsa-miR-1-3p hsa-miR-100-5p hsa-miR-106b-5p hsa-miR-1178-3p hsa-miR-122-5p hsa-miR-1224-3p hsa-miR-1229-3p hsa-miR-1260a hsa-miR-1260b hsa-miR-1275 hsa-miR-1291 hsa-miR-1303 hsa-miR-140-3p hsa-miR-145-5p hsa-miR-1470 hsa-miR-155-3p hsa-miR-15a-5p hsa-miR-15b-5p hsa-miR-16-5p hsa-miR-17-5p hsa-miR-186-5p hsa-miR-188-3p hsa-miR-193b-5p hsa-miR-195-5p hsa-miR-197-3p
hsa-miR-20a-5p hsa-miR-20b-5p hsa-miR-3117-5p hsa-miR-3145-5p hsa-miR-3156-3p hsa-miR-3191-5p hsa-miR-320a-3p hsa-miR-320b hsa-miR-320c hsa-miR-320d hsa-miR-326 hsa-miR-328-3p hsa-miR-330-5p hsa-miR-3663-5p hsa-miR-3682-5p hsa-miR-3691-3p hsa-miR-374b-5p hsa-miR-425-5p hsa-miR-4271 hsa-miR-4290 hsa-miR-4324 hsa-miR-4423-5p hsa-miR-4424 hsa-miR-4429 hsa-miR-4446-5p
hsa-miR-4476 hsa-miR-4495 hsa-miR-4525 hsa-miR-4653-3p hsa-miR-4665-5p hsa-miR-4667-3p hsa-miR-4700-3p hsa-miR-4713-3p hsa-miR-4715-5p hsa-miR-4716-5p hsa-miR-4720-3p hsa-miR-4723-5p hsa-miR-4725-3p hsa-miR-4804-3p hsa-miR-483-5p hsa-miR-5010-5p hsa-miR-508-5p hsa-miR-518c-5p hsa-miR-519d-3p hsa-miR-544b hsa-miR-548c-3p hsa-miR-5695 hsa-miR-5698 hsa-miR-6131 hsa-miR-625-5p
hsa-miR-637 hsa-miR-6501-5p hsa-miR-6511a-3p hsa-miR-6511b-3p hsa-miR-6764-3p hsa-miR-6771-3p hsa-miR-6775-3p hsa-miR-6778-3p hsa-miR-6780b-5p hsa-miR-6784-3p hsa-miR-6824-3p hsa-miR-6843-3p hsa-miR-6848-3p hsa-miR-6851-3p hsa-miR-6862-3p hsa-miR-6870-5p hsa-miR-6876-5p hsa-miR-7111-5p hsa-miR-744-3p hsa-miR-9-3p hsa-miR-92a-3p hsa-miR-93-5p hsa-miR-99a-5p
